Transcription factor: ZNF653 (zinc finger protein 653)
Species: Homo sapiens
Database: ChEA3 tissue library, skin
Content: genes co-expressed with the factor in samples of this tissue

Co-expressed genes (300):
KLC2, U2AF2, STRN4, ZNF787, SCAF1, GSK3A, SENP3, HSF1, ARHGDIA, ZNF205, FKBP8, SF3A2, FZR1, SGTA, NELFB, RAB35, STARD3, YKT6, ATXN7L3, KLF16, RAB5C, RALY, REXO1, PPP6R1, ZNF777,
SZRD1, RBM42, GNB2, ERF, INO80E, MAF1, DCAF15, UBE2M, TAF6L, TRAF7, DDX54, CLPTM1L, AKT1S1, DOHH, HIRA, PRKCSH, CDK16, ZBTB45, HGS, SART1, BAG6, TSSK6, UPF1, MTA2, PES1,
GTF2H4, UBALD1, PSMD3, CHTF8, RAB1B, CALM3, ZNF865, ATAD3A, ELK1, PRPF19, APH1A, PFN1, IRAK1, KCTD17, NDOR1, TMUB1, CDC37, NACC1, ZMYND19, PTBP1, FBXL19, UBE2J2, NFKBIL1, STUB1, KHSRP,
RNF126, DGKZ, NEURL4, CIZ1, ZC3H3, MAP2K2, HDGF, SCYL1, COPE, CLPTM1, ATXN2L, RPS6KA4, MBD3, TRABD, CDC34, RANGAP1, MGAT4B, TSC22D4, HOMER3, TMEM259, PPAN, PTPA, NSMF, SMARCB1, CNOT3,
CHMP1A, EIF5A, DAPK3, SLC52A2, LEMD2, TMEM250, MAPKAPK2, LSM14B, MED24, WIZ, USP5, STK11, GNL1, GMEB2, GFER, ADRM1, AKT1, KCTD5, CFL1, LONP1, VARS1, E2F4, RABL6, CSNK1G2, RAVER1,
ZDHHC18, BTBD2, PPP5C, ZNF598, SLC75A1, MAP7D1, CARM1, CORO1B, CIC, ZNF837, PPP1R14B, DRAP1, EVI5L, CTDNEP1, RELA, OGFR, PRRC2A, IRF2BP1, CCDC61, TLE5, AP2A1, LRRC73, VPS37C, CCDC106, LRFN4,
EPN1, GTPBP6, TSSK5P, LLGL1, SYMPK, BAHD1, XAB2, ADAT3, MAZ, TMEM184B, CRTC2, PPP2R5B, DVL1, B4GALT2, DLST, BAX, SBF1, MED25, POLDIP2, PRKACA, TP53I13, TPD52L2, SCRIB, FAAP100, DHX34,
MRPL12, NCLN, GANAB, CDH24, GDI1, USF2, TELO2, ABHD8, STX5, MEPCE, DAZAP1, RNF40, MTA1, PDAP1, WDR18, SPATA2L, TOMM40, GNA11, GIPC1, RP11-80H5.5, INTS15, ABHD16B, TBL3, CHERP, GIT1,
RHOT2, DUS3L, PWWP2B, BSG, ANAPC2, RNF167, UBE2S, PTMS, RANBP3, AXIN1, ATG4D, SF3B4, GPR137, PFKL, PTGES2, SF3A1, SPINDOC, RIC8A, RAD23A, FLII, CCAR2, INPPL1, BCAR1, PITPNM1, PRR7,
THOP1, TAB1, PPP4C, SHKBP1, SLC2A4RG, SIRT6, PLXNB2, LMNB2, FPGS, ISY1-RAB43, FBRS, TMEM198, SDHAF1, ACTN4, CASKIN2, MLF2, INTS5, P4HB, PAQR4, SF1, WDR5, PYGO2, PPP1R9B, CENPB, TAOK2,
ABHD12, TSPAN17, HSFX1, CCDC124, GPS1, RP11-343C2.11, UBTD1, ATN1, PPP1R16A, PPDPF, CHMP4B, UBA1, AAMP, TMEM102, EIF4G1, WDTC1, SLC4A2, AKT2, PCNX3, MED16, MLLT1, CACTIN, HNRNPUL2-BSCL2, CSK, SMG5,
BCL2L1, ARHGEF18, PEX10, OTUD5, SDF4, PRR22, TNFRSF12A, SMARCD1, ARF3, CDC42EP1, CLUH, DNAJC5, CANT1, RELL2, IMPDH1, ZNF282, FXR2, TNIP2, PFDN6, CPTP, DDRGK1, TRIM28, SRC, GNB1, DHX37
